# Pvr

Organism: Mus musculus
Source: miEAA, miRTarBase mature

microRNAs (2):
mmu-miR-17-5p mmu-miR-301b-3p
